Organism: Saccharomyces cerevisiae
Source: YeastEnrichr library GO Biological Process 2018
Set type: genes annotated to a Gene Ontology biological process

Genes (49):
AAC1, AAC3, ADY2, AGP1, AGP3, AMF1, ATO2, ATO3, ATR1, ATR2, AUA1, AVT1, AVT7, AZR1, BAP2, BAP3, BPT1, BTN2, DAL4, DIP5, DTR1, FCY2, FCY21, FCY22, FUI1,
FUN26, FUR4, GAP1, GNP1, MCH5, MDM12, MEP1, MEP2, MEP3, MMM1, NRT1, PET9, PTK1, PTK2, SHR3, SNG1, TAT1, TDH3, THI7, THI72, TNA1, TPO5, YCF1, YHL008C

Gene set: nitrogen compound transport (GO:0071705)
